Organism: Homo sapiens
Source: Enrichr library BioPlex 2017
Set type: proteins that physically interact with the named protein or belong to its complex
Resource: http://bioplex.hms.harvard.edu/

Genes (11):
CCDC120, C5orf24, LMX1B, DNAAF8, MAB21L1, MAB21L2, MAGEA1, VWA5A, PKNOX1, MEIS2, FAM222A

Set: PBX1
